microRNA set: PBLD
Species: Homo sapiens
Database: miEAA, miRTarBase mature

microRNAs (11):
hsa-miR-26b-5p, hsa-miR-32-5p, hsa-miR-374a-5p, hsa-miR-4438, hsa-miR-4537, hsa-miR-4690-3p, hsa-miR-5186, hsa-miR-6746-3p, hsa-miR-7151-3p, hsa-miR-92a-3p, hsa-miR-92b-3p
